# IKZF5 (IKAROS family zinc finger 5)

Organism: Homo sapiens
Source: ChEA3 tissue library, heart
Content: genes co-expressed with the factor in samples of this tissue

Co-expressed genes (300):
PHF10, TRMT13, RBM18, TCAIM, SLAIN2, VEZF1, RCOR3, MED21, PABIR1, KPNA3, CLDN12, MMGT1, ARL15, CLDND1, PLEKHF2, LYRM1, SLC25A40, CHIC1, FBXL3, LMBRD1, KPNA4, SYPL1, ANKRD46, ARL14EP, GNPDA2,
LYSMD3, ARL8B, KCTD9, NAA30, PPP2R5C, MMUT, TAPT1, PCMTD2, ISCA1, TSPAN12, RHOQ, DLD, CEBPZOS, UBE2D1, FBXO3, PPID, RNF146, SLC25A46, CEP20, RCHY1, CD58, MXI1, SNRNP48, ABHD10, ATAD1,
FCHO2, TAF9B, CBR4, REEP5, RFK, VPS36, SYNJ1, ZFP91, POLR2M, OSBPL1A, CCSER2, NDUFA5, SGCB, ZRANB2, AK3, ABITRAM, DPP8, ZBED8L, TUBE1, ATG14, PPP1CB, BIVM, RABL3, YAF2, HIGD1A,
ZMYND11, ARMC1, APOOL, PDSS2, QRSL1, ETFRF1, FBXL17, FASTKD2, TIGD7, EPC2, PRDX3, TMEM67, SAV1, LYRM7, PCGF5, MTMR10, EIF4E3, ZNF542P, PNPLA8, TM2D3, GUF1, PPP2CA, EPM2AIP1, PRMT3, RMDN1,
KLHDC10, C5orf15, CUL4A, MRPL50, TMEM126B, CGGBP1, RNF19A, CCDC121, NIPSNAP2, UFL1, C9orf72, THAP1, MICU2, RNF11, SH3GLB1, DNAJC21, PTCD2, NKIRAS1, SUCLG2, TOMM70, PPP2CB, PPTC7, CLK4, USP46, FEM1C,
GZF1, SLC25A36, NADK2, ACADSB, SESN1, LANCL1, MOCS2, HOMER1, OPA1, COQ2, APPL1, CCDC126, NDUFAF4, ERGIC2, PRKAR1A, KBTBD2, SLC30A9, NMD3, MRPS35, UBE2B, CNBP, RIC8B, WASL, TEFM, IPO7,
NAPEPLD, AEBP2, WWP1, STXBP3, USP12, LYRM2, CPNE3, DDX59, VAMP4, CLPX, ABCD3, TPMT, ABRAXAS2, PPP3CB, ZNF181, SEPSECS, CFL2, KLHL7, HSPA9, BORCS7, BICRAL, EIF5, TMEM50B, VN1R1, SOS2,
STRADB, MARCHF6, TRAPPC6B, VAPA, SMIM13, LAMTOR3, MTRF1, NDUFAF7, CYCS, TMEM242, IGIP, HCCS, YIPF6, MRPL32, STX7, AP5M1, FAM8A1, RASSF3, NR1D2, PEX13, ZMYM6, ACTR6, DDX1, FMR1, YOD1,
NDUFAF6, COPS5, OTUD6B, HIBADH, NDUFB5, DLAT, IFTAP, SLC25A30, FASTKD1, VCPKMT, PTER, TMEM38B, USP38, ZBTB26, TMEM170B, CAV2, COMMD10, PEX12, POLR2K, ZDHHC17, SCHIP1, STYX, COG5, OTUD4, USP16,
KTN1, MDFIC, RAVER2, KIAA1143, COPS4, FASTKD5, GSAP, VDAC1, RAD1, RCBTB1, MSI2, ZMYM5, KIFBP, UBE2G1, TENT2, PPP2R3A, PNRC2, EIF2A, UBL3, ZNF770, TRMT1L, MTRES1, SNX3, GCFC2, PPP1CC,
FAM217B, ENPP4, TRUB1, PIGP, TMED5, PTGR2, RETREG1, ZFAND6, PRELID3B, PPP1R3D, TMX4, HSD17B4, P2RY14, ASNSD1, SUPT7L, FAM76A, PPP2R5A, MRPL1, KBTBD3, GID4, ARL5A, MYOZ2, MTERF3, ZNF271P, GNRH1,
RBM27, OXR1, MTMR6, NR2C1, TM2D1, NDUFS1, FOXJ3, PJA2, CDC37L1, SNX1, ATPSCKMT, ELF1, TADA1, RNF13, KIF5B, HSF2, CCDC91, RAB28, DYNLT2, ZNF577, GNPAT, TSLIG3B, FPGT, ZNF41, NNT
